Organism: Homo sapiens
Source: Harmonizome dataset HMDB Metabolites of Enzymes
Set type: metabolite
Association: protein-metabolite associations by manual literature curation
Measurement: association by literature curation

Genes (34):
CD36, MOGAT1, CEL, CPT2, PNLIPRP2, APOA4, MGLL, APOA5, LIPC, APOE, DGAT1, SLC27A1, PNPLA4, CPT1A, DGAT2, MOGAT2, LIPA, LIPE, APOA1, LIPF, PLB1, APOB, APOC3, CETP, MOGAT3,
MTTP, PNPLA3, LPL, P4HB, PNLIP, CES1, CPT1B, LIPG, PNLIPRP1

Gene list: TG(18:2(9Z,12Z)/20:3n6/20:3n6)
Link: http://www.hmdb.ca/metabolites/HMDB52669
